Organism: Homo sapiens
Source: LncTarD

Positively regulated targets (1):
- HOXA-AS2 (HOXA cluster antisense RNA 2): Hepatoblastoma, cell proliferation(+);cell migration(+);cell invasion(+);apoptosis process(-); PMID 33683826

Regulator (lncRNA or gene): SUB1 (SUB1 regulator of transcription)
